PROSER3 (Homo sapiens): relations recorded in curated interaction databases

PROSER3 interacts with BICD1 (BioGRID) [PMID 28718761]; CCDC146 (IntAct/BioGRID) [PMID 32296183]; CCDC57 (IntAct/BioGRID) [PMID 32296183]; CCHCR1 (IntAct/BioGRID) [PMID 32296183]; CDC23 (IntAct/BioGRID) [PMID 32296183]; CEP128 (IntAct/BioGRID) [PMID 26638075]; CEP135 (IntAct/BioGRID) [PMID 26638075]; ELAVL1 (BioGRID) [PMID 19322201]; IQCC (IntAct/BioGRID) [PMID 32296183]; MEX3B (BioGRID) [PMID 29395067]; MIF (BioGRID) [PMID 35271311]; NIN (BioGRID) [PMID 28718761]; NINL (IntAct/BioGRID) [PMID 26638075]; NME7 (IntAct/BioGRID) [PMID 32296183]; SGF29 (IntAct/BioGRID) [PMID 32296183]; SYNE3 (BioGRID) [PMID 34079125]; ZNF396 (IntAct/BioGRID) [PMID 32296183].